Disease: epidermodysplasia verruciformis
Species: Xenopus laevis
Database: Alliance of Genome Resources disease annotations
Description: A primary immunodeficiency disease that is characterized by increased susceptibility to infection with specific human papillomavirus (HPV) genotypes, usually beta-HPV strains, and to the oncogenic potential of some of them, mainly HPV5 and HPV8. Affected individuals develop disseminated flat wart-like and pityriasis versicolor-like cutaneous lesions in childhood or adolescence. Associated with a high risk of carcinoma and has symptom lesions on the body.
Identifier: DOID:13777
Synonyms: EV; Lewandowsky Lutz disease; Lewandowsky-Lutz syndrome; Lutz-Lewandowsky epidermodysplasia verruciformis
Parent terms: is a autosomal recessive disease; is a skin papilloma; is a primary immunodeficiency disease
Child terms with annotated genes: immunodeficiency 129 (2)
Evidence codes: IEA electronic annotation

Associated genes (3):
- cib1.L (calcium and integrin binding 1 L homeolog): implicated via orthology, IEA based on CIB1 (Hsa)
- cib1.S (calcium and integrin binding 1 S homeolog): implicated via orthology, IEA based on CIB1 (Hsa)
- tmc6.L (transmembrane channel like 6 L homeolog): implicated via orthology, IEA based on TMC6 (Hsa)

Further genes annotated to more specific terms (2):
- rhoh.L (ras homolog family member H L homeolog)
- rhoh.S (ras homolog family member H S homeolog)
